cilium movement (GO:0003341)
Danio rerio, FishEnrichr library GO Biological Process GeneRIF

Set type: genes linked to the term through PubMed papers that mention both

Genes (14):
nherf1a tapt1b cc2d2a rab8a crb2b enpp2 cfap298 ift122 cfap53 crb3a gmnc crb2a slc26a2 ruvbl1
